# regulation of dephosphorylation

Organism: Caenorhabditis elegans
Source: Gene Ontology annotations
Aspect: biological process
Evidence codes: IEA electronic annotation

Any process that modulates the frequency, rate or extent of removal of phosphate groups from a molecule.

Genes annotated directly (1):
- rsa-1 (Serine/threonine-protein phosphatase 2A regulatory subunit rsa-1): involved in, IEA

Identifier: GO:0035303
Parent terms: is a regulation of metabolic process
Regulates: regulates dephosphorylation
